# rno-miR-196c-5p

Organism: Rattus norvegicus
Source: miRDB v6.0
Method: targets predicted by MirTarget, scored from 50 to 100; a score above 80 is most likely real

Predicted targets, score 80 to 90 (17):
- Ap4s1 (adaptor related protein complex 4 subunit sigma 1)
- Bola1 (bolA family member 1)
- Vsnl1 (visinin-like 1)
- Mgat4a (alpha-1,3-mannosyl-glycoprotein 4-beta-N-acetylglucosaminyltransferase A)
- Kcnab1 (potassium voltage-gated channel subfamily A regulatory beta subunit 1)
- Art2b (ADP-ribosyltransferase 2b)
- Polr3d (RNA polymerase III subunit D)
- Chd6 (chromodomain helicase DNA binding protein 6)
- Elavl4 (ELAV like RNA binding protein 4)
- Hoxc8 (homeobox C8)
- Rdx (radixin)
- Pnpo (pyridoxamine 5'-phosphate oxidase)
- Nxpe3 (neurexophilin and PC-esterase domain family, member 3)
- Aqp4 (aquaporin 4)
- Atp7b (ATPase copper transporting beta)
- D2hgdh (D-2-hydroxyglutarate dehydrogenase)
- Nme4 (NME/NM23 nucleoside diphosphate kinase 4)

Predicted targets, score 90 to 100 (9):
- Ccdc47 (coiled-coil domain containing 47)
- Eri2 (ERI1 exoribonuclease family member 2)
- Fnip1 (folliculin interacting protein 1)
- Gata6 (GATA binding protein 6)
- Gpr155 (G protein-coupled receptor 155)
- Hoxb7 (homeo box B7)
- Ptprc (protein tyrosine phosphatase, receptor type, C)
- Vcan (versican)
- Zmynd11 (zinc finger, MYND-type containing 11)
